GO term: 2-hydroxyacyl-CoA lyase activity
Species: Gallus gallus
Database: Gene Ontology annotations
Description: Catalysis of the reaction: a 2-hydroxy fatty acyl-CoA = a fatty aldehyde + formyl-CoA. The reaction acts on 2-hydroxy-3-methyl-branched fatty acyl-CoA and 2-hydroxy-long-chain fatty acyl-CoA.
Identifier: GO:0106359
Parent terms: is a aldehyde-lyase activity
Aspect: molecular function
Evidence codes: IEA electronic annotation

Genes annotated directly (1):
- HACL1 (2-hydroxyacyl-CoA lyase 1): enables, IEA
